Organism: Mus musculus
Source: Enrichr library MGI Mammalian Phenotype 2017
Set type: genes associated with a phenotype

Genes (12):
Cd38 Egfr Glis3 Hhip INS Invs Lep Mir375 Nkx2-2 Onecut1 Pdx1 Vipr1

Gene set: MP:0009254 disorganized pancreatic islets
